Gene list: Oligodendrocyte Ventral Posterior Hypothalamus (VPH) Mouse
Species: Mus musculus
Database: Enrichr library CellMarker 2024
Set type: marker genes of a cell type
Resource: http://bio-bigdata.hrbmu.edu.cn/CellMarker/

Genes (9):
Cspg4, Ctps1, Fyn, Klk6, Opalin, Pdgfra, Tcf7l2, Tirap, Tspan2
